Phenotype: decreased aorta wall thickness
Species: Mus musculus
Database: Mouse Genome Informatics, Mammalian Phenotype annotations of single-gene genotypes
Description: decreased depth of the part of the aorta that encloses the luminal space
Identifier: MP:0010997
Synonyms: reduced aorta wall thickness
Parent terms: is a abnormal aorta wall morphology

Genes whose perturbation gives this phenotype (4):
- Fkbp10 (FK506 binding protein 10): Fkbp10<tm2a(EUCOMM)Wtsi>/Fkbp10<tm2a(EUCOMM)Wtsi> PMID:24777781
- Hey2 (hairy/enhancer-of-split related with YRPW motif 2): Hey2<tm1Mtc>/Hey2<tm1Mtc> PMID:16242143
- Eln (elastin): Eln<tm1Dyl>/Eln<+> PMID:14597767
- Lox (lysyl oxidase): Lox<tm1Ikh>/Lox<tm1Ikh> PMID:12473682
